autosomal dominant intellectual developmental disorder 62
Caenorhabditis elegans, Alliance of Genome Resources disease annotations

An autosomal dominant intellectual developmental disorder that has material basis in caused by heterozygous mutation in the DLG4 gene on chromosome 17p13.

Identifier: DOID:0061035
Synonyms: autosomal dominant mental retardation 62; DLG4-RELATED SYNAPTOPATHY; intellectual developmental disorder 62; MRD62
Parent terms: is a autosomal dominant intellectual developmental disorder
Evidence codes: IEA electronic annotation

Associated genes (1):
- dlg-1 (Disks large homolog 1): implicated via orthology, IEA based on DLG4 (Hsa)
